Set: npc1l1
Species: Homo sapiens
Database: Harmonizome dataset GeneRIF Biological Term Annotations
Description: NPC1-like 1. The protein encoded by this gene is a multi-pass membrane protein. It contains a conserved N-terminal Niemann-Pick C1 (NPC1) domain and a putative sterol-sensing domain (SSD) which includes a YQRL motif functioning as a plasma membrane to trans-Golgi network transport signal in other proteins. This protein takes up free cholesterol into cells through vesicular endocytosis and plays a critical role in the absorption of intestinal cholesterol. It also has the ability to transport alpha-tocopherol (vitamin E). The drug ezetimibe targets this protein and inhibits the absorption of intestinal cholesterol and alpha-tocopherol. In addition, this protein may play a critical role in regulating lipid metabolism. Polymorphic variations in this gene are associated with plasma total cholesterol and low-density lipoprotein cholesterol (LDL-C) levels and coronary heart disease (CHD) risk. Alternatively spliced transcript variants encoding different isoforms have been found for this gene. [provided by RefSeq, Oct 2009] (NCBI Entrez Gene Database, 29881)
Set type: biological term
Association: gene-biological term associations from literature-supported statements describing functions of genes
Measurement: association by literature curation

Genes (10):
NPC1, APOE, APOB, SREBF2, ABCG8, SCARB1, HNF1A, ACAT2, ABCG5, NPC1L1
